GO term: positive regulation of synaptic vesicle exocytosis
Species: Sus scrofa
Database: Gene Ontology annotations
Description: Any process that activates or increases the frequency, rate or extent of synaptic vesicle exocytosis.
Identifier: GO:2000302
Parent terms: is a positive regulation of neurotransmitter secretion; is a positive regulation of regulated secretory pathway; is a regulation of synaptic vesicle exocytosis
Regulates: positively regulates synaptic vesicle exocytosis
Child terms with annotated genes: positive regulation of calcium ion-dependent exocytosis of neurotransmitter (1)
Aspect: biological process
Evidence codes: IEA electronic annotation

Genes annotated directly (1):
- NLGN1 (neuroligin 1): involved in, IEA

Further genes annotated to more specific terms (1):
SYT1
